# utilization of carbon source: absent (antimycin A | raffinose)

Organism: Saccharomyces cerevisiae S288C
Source: Saccharomyces Genome Database phenotype annotations

Genes whose perturbation gives this phenotype (1):
- SNF7 (ESCRT-III subunit protein SNF7): null, classical genetics, anaerobic conditions PMID:8224817

Parent terms: is a utilization of carbon source: absent
